# Mesenchymal stem cell, Skin

Organism: Mus musculus
Source: CellMarker 2.0
Tissue: Skin
Condition: normal

Marker genes (5):
- Eng (endoglin): reported as CD105; experiment (PMID 31494092)
- Thy1 (thymus cell antigen 1, theta): reported as CD90; experiment (PMID 31494092)
- Ngfr (nerve growth factor receptor (TNFR superfamily, member 16)): reported as p75NTR; experiment (PMID 31494092)
- Nt5e (5' nucleotidase, ecto): reported as CD73; experiment (PMID 31494092)
- Cd44 (CD44 antigen): experiment (PMID 31494092)

Cell Ontology: CL:0000134
Papers: CD49f high Defines a Distinct Skin Mesenchymal Stem Cell Population Capable of Hair Follicle Epithelial Cell Maintenance. The Journal of investigative dermatology 2019 (PMID 31494092)
